microRNA set: positive regulation of skeletal muscle fiber development (GO:0048743)
Species: Mus musculus
Database: miEAA, GO Annotations indirect mature

microRNAs (33):
mmu-miR-1187, mmu-miR-15a-5p, mmu-miR-16-5p, mmu-miR-17-5p, mmu-miR-181a-5p, mmu-miR-182-5p, mmu-miR-1904, mmu-miR-195a-5p, mmu-miR-204-5p, mmu-miR-20a-5p, mmu-miR-210-3p, mmu-miR-24-3p, mmu-miR-3098-3p, mmu-miR-3105-3p, mmu-miR-340-5p, mmu-miR-34a-5p, mmu-miR-374b-5p, mmu-miR-381-3p, mmu-miR-429-3p, mmu-miR-449a-5p, mmu-miR-466a-5p, mmu-miR-466d-5p, mmu-miR-466e-5p, mmu-miR-466i-5p, mmu-miR-466k,
mmu-miR-466l-5p, mmu-miR-466p-5p, mmu-miR-497a-5p, mmu-miR-501-5p, mmu-miR-503-5p, mmu-miR-539-3p, mmu-miR-669f-3p, mmu-miR-92a-3p
